IGDCC4 (Homo sapiens): relations recorded in MSigDB transcription factor motif sets

IGDCC4 has its expression controlled by PAX4; TFCP2.